GO term: nucleotide transmembrane transporter activity
Species: Aspergillus nidulans FGSC A4
Database: Gene Ontology annotations
Description: Enables the transfer of a nucleotide, any compound consisting of a nucleoside that is esterified with (ortho)phosphate, from one side of a membrane to the other.
Identifier: GO:0015215
Parent terms: is a organophosphate ester transmembrane transporter activity; is a nucleobase-containing compound transmembrane transporter activity
Child terms with annotated genes: purine nucleotide transmembrane transporter activity (8); pyrimidine nucleotide transmembrane transporter activity (2); FAD transmembrane transporter activity (3); FMN transmembrane transporter activity (1)
Aspect: molecular function
Evidence codes: IEA electronic annotation

Genes annotated directly (1):
- ANIA_10823 (putative mitochondrial folate carrier protein Flx1): enables, IEA

Further genes annotated to more specific terms (11):
amcA, ANIA_00257, ANIA_00346, ANIA_01950, ANIA_04064, ANIA_04387, ANIA_05132, ANIA_05269, ANIA_05801, ANIA_10303, pmp47
